opsonization
Bos taurus, Gene Ontology annotations

The process in which a microorganism (or other particulate material) is rendered more susceptible to phagocytosis by coating with an opsonin, a blood serum protein such as a complement component or antibody.

Identifier: GO:0008228
Parent terms: is a immune effector process
Regulates: positively regulates phagocytosis, recognition
Aspect: biological process
Evidence codes: IEA electronic annotation; ISS sequence or structural similarity

Genes annotated directly (2):
- C3 (complement C3): involved in, ISS
- GZMK (granzyme K): involved in, IEA
